Relations of Homo sapiens CDYL in curated interaction databases, through Pathway Commons

CDYL interacts with APLNR (BioGRID) [PMID 33961781]; APOM (IntAct/BioGRID) [PMID 28514442]; BRD3 (BioGRID) [PMID 30554943]; BSG (IntAct/BioGRID) [PMID 28514442]; CBX1 (IntAct/BioGRID) [PMID 16415788, 26496610, 35271311]; CBX3 (BioGRID) [PMID 34079125]; CD79A (IntAct/BioGRID) [PMID 28514442, 33961781]; CDY2A (BioGRID) [PMID 33961781]; CDY2B (BioGRID) [PMID 33961781]; CIT (BioGRID) [PMID 31586073]; CLNS1A (BioGRID) [PMID 35271311]; CSNK2B (BioGRID) [PMID 35271311]; CTBP1 (BioGRID) [PMID 17967884]; CYBRD1 (IntAct/BioGRID) [PMID 28514442, 33961781]; DCAF6 (BioGRID) [PMID 36688959]; DDX39A (BioGRID) [PMID 32393512]; EFNB3 (IntAct/BioGRID) [PMID 28514442, 33961781]; EHMT2 (IntAct/BioGRID) [PMID 19061646, 21258344, 28698370, 33961781]; ESR1 (IntAct/BioGRID) [PMID 31527615]; ESR2 (BioGRID) [PMID 29509190]; EZH2 (BioGRID) [PMID 22009739]; FAM136A (IntAct/BioGRID) [PMID 28514442, 33961781]; FAS (IntAct/BioGRID) [PMID 26186194, 28514442]; FXR1 (IntAct/BioGRID) [PMID 21653829]; GLMP (IntAct/BioGRID) [PMID 28514442].
CDYL interacts with GPR12 (BioGRID) [PMID 33961781]; GPR45 (BioGRID) [PMID 33961781]; H2AC11 (BioGRID) [PMID 33961781]; H2AC13 (BioGRID) [PMID 33961781]; H2AC15 (BioGRID) [PMID 33961781]; H2AC16 (BioGRID) [PMID 33961781]; H2AC17 (BioGRID) [PMID 33961781]; H2AC20 (BioGRID) [PMID 33961781]; H2AC4 (BioGRID) [PMID 33961781]; H2AC8 (BioGRID) [PMID 33961781]; H2AX (BioGRID) [PMID 28242625]; H2AZ1 (BioGRID) [PMID 33961781]; H2BC1 (IntAct/BioGRID) [PMID 26186194, 28514442, 33961781]; H2BC10 (IntAct/BioGRID) [PMID 25281560, 33961781, 34079125]; H2BC21 (BioGRID) [PMID 35271311]; H2BC26 (BioGRID) [PMID 33961781]; H2BC4 (IntAct/BioGRID) [PMID 25281560, 33961781, 34079125]; H2BC6 (IntAct/BioGRID) [PMID 25281560, 33961781, 34079125]; H2BC7 (IntAct/BioGRID) [PMID 25281560, 33961781, 34079125]; H2BC8 (IntAct/BioGRID) [PMID 25281560, 33961781, 34079125]; H3-3A (BioGRID) [PMID 36089195]; H3-3B (BioGRID) [PMID 36089195]; H3-4 (BioGRID) [PMID 20850016]; H3C1 (IntAct/BioGRID) [PMID 16415788, 19808672, 33097091, 34079125, 36089195]; H3C10 (IntAct/BioGRID) [PMID 16415788, 19808672, 33097091, 34079125, 36089195].
CDYL interacts with H3C11 (IntAct/BioGRID) [PMID 16415788, 19808672, 33097091, 34079125, 36089195]; H3C12 (IntAct/BioGRID) [PMID 16415788, 19808672, 33097091, 34079125, 36089195]; H3C2 (IntAct/BioGRID) [PMID 16415788, 19808672, 33097091, 34079125, 36089195]; H3C3 (IntAct/BioGRID) [PMID 16415788, 19808672, 33097091, 34079125, 36089195]; H3C4 (IntAct/BioGRID) [PMID 16415788, 19808672, 33097091, 34079125, 36089195]; H3C6 (IntAct/BioGRID) [PMID 16415788, 19808672, 33097091, 34079125, 36089195]; H3C7 (IntAct/BioGRID) [PMID 16415788, 19808672, 33097091, 34079125, 36089195]; H3C8 (IntAct/BioGRID) [PMID 16415788, 19808672, 33097091, 34079125, 36089195]; H4C1 (BioGRID) [PMID 30804502]; H4C11 (BioGRID) [PMID 30804502]; H4C12 (BioGRID) [PMID 30804502]; H4C13 (BioGRID) [PMID 30804502]; H4C14 (BioGRID) [PMID 30804502]; H4C15 (BioGRID) [PMID 30804502]; H4C16 (BioGRID) [PMID 30804502]; H4C2 (BioGRID) [PMID 30804502]; H4C3 (BioGRID) [PMID 30804502]; H4C4 (BioGRID) [PMID 30804502]; H4C5 (BioGRID) [PMID 30804502]; H4C6 (BioGRID) [PMID 30804502]; H4C8 (BioGRID) [PMID 30804502]; H4C9 (BioGRID) [PMID 30804502]; HBB (BioGRID) [PMID 33961781]; HDAC1 (IntAct/BioGRID/HPRD) [PMID 12947414, 19061646, 23752268, 26496610, 28514442, 33961781]; HDAC2 (IntAct/BioGRID/HPRD) [PMID 12947414, 19061646, 21258344, 23752268, 26949739, 30737378 and 1 more].
CDYL interacts with HECW2 (BioGRID) [PMID 24163370]; HTRA1 (HPRD) [PMID 15101818]; KIF20A (BioGRID) [PMID 31586073]; KLK6 (IntAct/BioGRID) [PMID 28514442, 33961781]; KLRC1 (BioGRID) [PMID 33961781]; LAMP2 (IntAct/BioGRID) [PMID 28514442, 33961781]; LCOR (IntAct/BioGRID) [PMID 26496610]; LIG1 (BioGRID) [PMID 33097091]; MAD2L1 (BioGRID) [PMID 33961781]; MAP1LC3B (BioGRID) [PMID 33545068]; MGARP (BioGRID) [PMID 33961781]; MIER1 (IntAct/BioGRID) [PMID 21258344, 28514442, 33961781]; MIER2 (IntAct/BioGRID) [PMID 21258344, 26186194, 28514442, 33961781]; MLNR (BioGRID) [PMID 33961781]; MYC (BIND/IntAct/BioGRID) [PMID 12808131, 21150319]; NOP9 (IntAct/BioGRID) [PMID 26496610]; NR2C2 (BioGRID) [PMID 30463901]; NUMA1 (BioGRID) [PMID 35271311]; PARP1 (BioGRID) [PMID 34079125]; PLAUR (BioGRID) [PMID 26186194]; POTEKP (BioGRID) [PMID 33961781]; RAMP2 (BioGRID) [PMID 33961781]; RBBP4 (IntAct/BioGRID) [PMID 21258344]; REST (BioGRID) [PMID 19061646]; RICTOR (IntAct) [PMID 17461779].
CDYL interacts with RPS9 (IntAct) [PMID 17461779]; SETDB1 (BioGRID) [PMID 19061646]; SLC15A1 (IntAct/BioGRID) [PMID 28514442, 33961781]; SLC22A2 (BioGRID) [PMID 33961781]; SLC22A4 (BioGRID) [PMID 33961781]; SMARCA4 (BioGRID) [PMID 19061646]; SMARCB1 (BioGRID) [PMID 19061646]; SNRNP40 (BioGRID) [PMID 37689310]; SUZ12 (BioGRID) [PMID 22009739]; TNF (IntAct/BioGRID) [PMID 26186194, 28514442]; TTC9C (IntAct/BioGRID) [PMID 32296183]; VIRMA (BioGRID) [PMID 29507755]; WIZ (IntAct/BioGRID) [PMID 17967884, 26496610]; ZNF644 (IntAct/BioGRID) [PMID 19061646, 26496610]; ZRANB1 (BioGRID) [PMID 35944360].
CDYL is in a complex with CBX4 (CORUM) [PMID 12700765]; CTBP1 (CORUM) [PMID 12700765]; CTBP2 (CORUM) [PMID 12700765]; EHMT1 (CORUM) [PMID 12700765]; EHMT2 (CORUM) [PMID 12700765]; HDAC1 (CORUM) [PMID 12700765]; HDAC2 (CORUM) [PMID 12700765]; KDM1A (CORUM) [PMID 12700765]; LCOR (CORUM) [PMID 12700765]; RCOR1 (CORUM) [PMID 12700765]; RCOR3 (CORUM) [PMID 12700765]; RREB1 (CORUM) [PMID 12700765]; ZEB1 (CORUM) [PMID 12700765]; ZEB2 (CORUM) [PMID 12700765]; ZNF217 (CORUM) [PMID 12700765]; ZNF516 (CORUM) [PMID 12700765].